Bcl6b (B cell CLL/lymphoma 6, member B)
Mus musculus, TFLink, small- and large-scale evidence

Targets (1):
Rbpj
